Organism: Homo sapiens
Source: CellMarker 2.0
Tissue: Bone marrow
Condition: normal

Marker genes (2):
- CA1 (carbonic anhydrase 1): experiment (PMID 34349096)
- HBD (hemoglobin subunit delta): experiment (PMID 34349096)

Cell type: Erythroid progenitor cell, Bone marrow
Cell Ontology: CL:0000038
Papers: Dysregulated hematopoiesis in bone marrow marks severe COVID-59. Cell discovery 2021 (PMID 34349096)
